Organism: Candidozyma auris
Source: Gene Ontology annotations
Aspect: molecular function
Evidence codes: IEA electronic annotation

Genes annotated directly (1):
- CJI97_004105: enables, IEA

GO term: 3,4-dihydroxy-2-butanone-4-phosphate synthase activity
Catalysis of the reaction: D-ribulose 5-phosphate = (2S)-2-hydroxy-3-oxobutyl phosphate + formate + H+.
Identifier: GO:0008686
Parent terms: is a carbon-carbon lyase activity
